Set: GOBP_METABOLIC_COMPOUND_SALVAGE
Species: Mus musculus
Database: MSigDB 2026.2.Mm, GO biological process
Description: metabolic compound salvage
Exact source: GO:0043094

Members (50):
Uck2, Mtr, Pdxk, Upp1, Fcsk, Tpk1, Nme6, Aprt, Cda, Bhmt, Uck1, Dguok, Nadsyn1, Nampt, Slc35c1, Gmpr, Impdh1, Ada, Uckl1, Pgm2, Dck, Adss1, Nmrk2, Ampd3, Tk1,
Pnp2, Gmps, Ampd2, Upp2, Adk, Dnph1, Bhmt2, Hprt1, Dctd, Adss2, Nit2, Naprt, Nmrk1, Slc25a51, Fpgt, Ampd1, Qng1, Nmnat1, Nmnat3, Fuom, Adsl, Impdh2, Gmpr2, Nmnat2, Pnp
